Relations of Homo sapiens CAPN10 in curated interaction databases, through Pathway Commons

CAPN10 interacts with AHCYL1 (BioGRID) [PMID 33961781]; AHCYL2 (BioGRID) [PMID 33961781]; BSCL2 (IntAct) [PMID 32814053]; CCT2 (BioGRID) [PMID 33961781]; CCT4 (BioGRID) [PMID 33961781]; CCT6A (BioGRID) [PMID 33961781]; CCT6B (BioGRID) [PMID 33961781]; CCT7 (BioGRID) [PMID 33961781]; DOCK7 (BioGRID) [PMID 33961781]; EFNB1 (IntAct/BioGRID) [PMID 21988832]; EXOSC5 (HPRD) [PMID 16189514]; FANCC (IntAct/BioGRID) [PMID 21988832]; FLOT1 (IntAct/BioGRID) [PMID 21988832]; FXN (IntAct) [PMID 32814053]; FXR2 (HPRD) [PMID 16189514]; GCC1 (HPRD) [PMID 16189514]; HSPB1 (IntAct) [PMID 32814053]; HTT (IntAct) [PMID 32814053]; KCMF1 (BioGRID) [PMID 33961781]; KRT15 (HPRD) [PMID 16189514]; LITAF (IntAct) [PMID 32814053]; LMNA (IntAct) [PMID 32814053]; MAP1A (BioGRID) [PMID 33961781]; MAP1B (BioGRID) [PMID 33961781]; MAP1S (BioGRID) [PMID 33961781].
CAPN10 interacts with MAPT (IntAct) [PMID 32814053]; MISP (BioGRID) [PMID 33961781]; NCK2 (HPRD) [PMID 16189514]; NME7 (BioGRID) [PMID 33961781]; PSMA7 (IntAct/BioGRID) [PMID 21988832]; RIGI (BioGRID) [PMID 32513696]; SHD (IntAct/BioGRID) [PMID 25814554]; SNAPIN (BIND) [PMID 15635093]; SORBS3 (HPRD) [PMID 16189514]; STK3 (BioGRID) [PMID 33961781]; STK4 (BioGRID) [PMID 33961781]; TCP1 (BioGRID) [PMID 33961781]; TEX11 (HPRD) [PMID 16189514]; TUBA1A (BioGRID) [PMID 33961781]; TUBB8 (BioGRID) [PMID 33961781]; UBR4 (BioGRID) [PMID 33961781]; ZMYM2 (BioGRID) [PMID 33961781].